microRNA set: Elavl4
Species: Rattus norvegicus
Database: miEAA, miRTarBase mature

microRNAs (2):
- rno-miR-141-3p
- rno-miR-21-5p
